microRNA set: ATP6V0B
Species: Homo sapiens
Database: miEAA, NPInter mature

microRNAs (45):
hsa-miR-125b-2-3p hsa-miR-1912-3p hsa-miR-509-3-5p hsa-miR-4316 hsa-miR-488-3p hsa-miR-3138 hsa-miR-298 hsa-miR-554 hsa-miR-505-3p hsa-miR-1261 hsa-miR-4298 hsa-miR-140-3p hsa-miR-766-3p hsa-miR-3163 hsa-miR-509-3p hsa-miR-4306 hsa-miR-1321 hsa-miR-1302 hsa-miR-761 hsa-miR-548n hsa-miR-214-3p hsa-miR-145-3p hsa-miR-1324 hsa-miR-185-3p hsa-miR-9-3p
hsa-miR-570-3p hsa-miR-519c-3p hsa-miR-21-3p hsa-miR-1291 hsa-miR-34b-3p hsa-miR-4264 hsa-miR-149-3p hsa-miR-17-3p hsa-miR-3120-3p hsa-miR-520h hsa-miR-520g-3p hsa-miR-519e-3p hsa-miR-515-3p hsa-miR-1288-3p hsa-miR-5195-3p hsa-miR-338-3p hsa-miR-33b-3p hsa-miR-146a-3p hsa-miR-548t-5p hsa-miR-634
